positive regulation of RNA biosynthetic process
Gallus gallus, Gene Ontology annotations

Any process that activates or increases the frequency, rate or extent of RNA biosynthetic process.

Identifier: GO:1902680
Synonyms: positive regulation of RNA anabolism; positive regulation of RNA biosynthesis; positive regulation of RNA formation; positive regulation of RNA synthesis; up regulation of RNA anabolism; up regulation of RNA biosynthesis
Parent terms: is a positive regulation of macromolecule biosynthetic process; is a positive regulation of RNA metabolic process; is a regulation of RNA biosynthetic process
Regulates: positively regulates RNA biosynthetic process
Child terms with annotated genes: positive regulation of single stranded viral RNA replication via double stranded DNA intermediate (1); positive regulation of DNA-templated transcription (966)
Aspect: biological process
Further genes annotated only to more specific terms: 967
Evidence codes: IEA electronic annotation

Genes annotated directly (1):
- NMD3 (NMD3 ribosome export adaptor): involved in, IEA
